# enlarged maxillary zygomatic process

Organism: Mus musculus
Source: Mouse Genome Informatics, Mammalian Phenotype annotations of single-gene genotypes

increased size of the rough triangular eminence situated at the angle of separation of the anterior, zygomatic, and orbital surfaces; in front, it forms part of the anterior surface; behind, it is concave, and forms part of the infratemporal fossa; above, it is rough and serrated for articulation with the zygomatic bone; below, it presents the prominent arched border which marks the division between the anterior and infratemporal surfaces

Genes whose perturbation gives this phenotype (1):
- Foxc1 (forkhead box C1): Foxc1<tm1Blh>/Foxc1<tm1Blh> PMID:9635428; Foxc1<ch>/Foxc1<ch>

Identifier: MP:0030318
Synonyms: enlarged malar process; enlarged maxilla zygomatic process; enlarged processus zygomaticus maxillae; enlarged zygomatic process of the maxilla
Parent terms: is a abnormal maxillary zygomatic process morphology
